Organism: Homo sapiens
Source: Enrichr library GO Molecular Function 2026
Set type: genes annotated to a Gene Ontology molecular function
Resource: http://www.geneontology.org/

Genes (26):
- FGF1 (fibroblast growth factor 1)
- FGF10 (fibroblast growth factor 10)
- FGF12 (fibroblast growth factor 12)
- FGF14 (fibroblast growth factor 14)
- FGF16 (fibroblast growth factor 16)
- FGF17 (fibroblast growth factor 17)
- FGF18 (fibroblast growth factor 18)
- FGF19 (fibroblast growth factor 19)
- FGF2 (fibroblast growth factor 2)
- FGF20 (fibroblast growth factor 20)
- FGF21 (fibroblast growth factor 21)
- FGF22 (fibroblast growth factor 22)
- FGF23 (fibroblast growth factor 23)
- FGF3 (fibroblast growth factor 3)
- FGF4 (fibroblast growth factor 4)
- FGF5 (fibroblast growth factor 5)
- FGF6 (fibroblast growth factor 6)
- FGF7 (fibroblast growth factor 7)
- FGF8 (fibroblast growth factor 8)
- FGF9 (fibroblast growth factor 9)
- FRS2 (fibroblast growth factor receptor substrate 2)
- FRS3 (fibroblast growth factor receptor substrate 3)
- KL (klotho)
- KLB (klotho beta)
- NPTN (neuroplastin)
- NRXN1 (neurexin 1)

Set: Fibroblast Growth Factor Receptor Binding (GO:0005104)
